# Irf5 (interferon regulatory factor 5)

Organism: Mus musculus
Source: DoRothEA, low-confidence levels D and E
Confidence scale: A (highest, curated) to E (lowest, predicted from motifs or co-expression)

Confidence D, negative mode of regulation (1):
Pdlim7

Confidence D, positive mode of regulation (15):
- Ifna1 (interferon alpha 1)
- Ifna11 (interferon alpha 11)
- Ifna12 (interferon alpha 12)
- Ifna13 (interferon alpha 13)
- Ifna14 (interferon alpha 14)
- Ifna15 (interferon alpha 15)
- Ifna16 (interferon alpha 16)
- Ifna2 (interferon alpha 2)
- Ifna4 (interferon alpha 4)
- Ifna5 (interferon alpha 5)
- Ifna6 (interferon alpha 6)
- Ifna7 (interferon alpha 7)
- Ifna9 (interferon alpha 9)
- Ifnab (interferon alpha B)
- Tnf (tumor necrosis factor)
